# autosomal recessive nonsyndromic deafness 21

Organism: Homo sapiens
Source: Rat Genome Database disease ontology annotations
Evidence codes: EXP inferred from experiment; IAGP association of genotype and phenotype

An autosomal recessive nonsyndromic deafness that is characterized by prelingual onset with severe to profound, stable hearing loss and has material basis in mutation in the TECTA gene on chromosome 11q23.3.

Genes annotated directly (2):
- TBCEL-TECTA (TBCEL-TECTA readthrough): IAGP from ClinVar; IAGP from ClinVar PMID:21520338
- TECTA (tectorin alpha): EXP from CTD; IAGP from OMIM

Identifier: DOID:0110479
Synonyms: autosomal recessive deafness 21; autosomal recessive nonsyndromic hearing loss 21; DEAFNESS, NEUROSENSORY AUTOSOMAL RECESSIVE 21; DFNB21
Parent terms: is a autosomal recessive nonsyndromic deafness
